GO term: regulation of glucocorticoid metabolic process
Species: Canis lupus familiaris
Database: Gene Ontology annotations
Description: Any process that modulates the frequency, rate or extent of the chemical reactions and pathways involving glucocorticoids.
Identifier: GO:0031943
Synonyms: regulation of glucocorticoid metabolism
Parent terms: is a regulation of steroid metabolic process; is a regulation of hormone metabolic process
Regulates: regulates glucocorticoid metabolic process
Child terms with annotated genes: regulation of glucocorticoid biosynthetic process (2)
Aspect: biological process
Evidence codes: IEA electronic annotation

Genes annotated directly (1):
- STUB1 (STIP1 homology and U-box containing protein 1): involved in, IEA

Further genes annotated to more specific terms (2):
- DGKQ (diacylglycerol kinase theta)
- H6PD (hexose-6-phosphate dehydrogenase/glucose 1-dehydrogenase)
